Organism: Canis lupus familiaris
Source: Gene Ontology annotations
Aspect: biological process
Evidence codes: IEA electronic annotation

Genes annotated directly (2):
- GJA5 (gap junction protein alpha 5): involved in, IEA
- TBX20 (T-box transcription factor 20): involved in, IEA

GO term: pulmonary valve formation
The developmental process pertaining to the initial formation of the pulmonary valve from unspecified parts. This process begins with the specific processes that contribute to the appearance of the discrete structure and ends when the structural rudiment is recognizable.
Identifier: GO:0003193
Parent terms: is a heart valve formation; part of pulmonary valve morphogenesis
